microRNA set: positive regulation of transcription from RNA polymerase II promoter in response to cold (GO:0061411)
Species: Mus musculus
Database: miEAA, GO Annotations indirect mature

microRNAs (3):
mmu-miR-146a-5p, mmu-miR-27a-3p, mmu-miR-27b-3p
